# autosomal recessive nonsyndromic deafness 48

Organism: Mus musculus
Source: Alliance of Genome Resources disease annotations
Evidence codes: IEA electronic annotation; TAS traceable author statement

An autosomal recessive nonsyndromic deafness that has material basis in mutation in the CIB2 gene on chromosome 15q25.

Associated genes (1):
- Cib2 (calcium and integrin binding family member 2): implicated, TAS (Cib2<tm1.1Aela>) PMID:29084757 | implicated via orthology, IEA based on CIB2 (Hsa)

Identifier: DOID:0110505
Synonyms: autosomal recessive deafness 48; AUTOSOMAL RECESSIVE NONSYNDROMIC HEARING LOSS 48; DFNB48
Parent terms: is a autosomal recessive nonsyndromic deafness
